Gene list: MYO16-AS1
Species: Homo sapiens
Database: Enrichr library lncHUB lncRNA Co-Expression
Set type: genes whose expression correlates most with the named gene across public RNA-seq samples
Resource: https://amp.pharm.mssm.edu/lnchub/

Genes (100):
- LRRC36 (leucine rich repeat containing 36)
- SACK1A (scaffolding CK1 anchoring protein A)
- LTA4H (leukotriene A4 hydrolase)
- RGCC (regulator of cell cycle)
- OSCAR (osteoclast associated Ig-like receptor)
- C10orf67 (chromosome 10 open reading frame 67)
- ANXA8L1 (annexin A8 like 1)
- CACNA2D2 (calcium voltage-gated channel auxiliary subunit alpha2delta 2)
- ITPKC (inositol-trisphosphate 3-kinase C)
- ITGB4 (integrin subunit beta 4)
- ANXA3 (annexin A3)
- F3 (coagulation factor III, tissue factor)
- CAPN2 (calpain 2)
- GJB3 (gap junction protein beta 3)
- PPP4R1 (protein phosphatase 4 regulatory subunit 1)
- GRAMD2A (GRAM domain containing 2A)
- MSR1 (macrophage scavenger receptor 1)
- EMP2 (epithelial membrane protein 2)
- MMP28 (matrix metallopeptidase 28)
- PRX (periaxin)
- SFTPA2 (surfactant protein A2)
- MCEMP1 (mast cell expressed membrane protein 1)
- AVPI1 (arginine vasopressin induced 1)
- MALL (mal, T cell differentiation protein like)
- CLIC5 (CLIC family member 5)
- NIBAN2 (niban apoptosis regulator 2)
- RTKN2 (rhotekin 2)
- TMOD3 (tropomodulin 3)
- SFTPB (surfactant protein B)
- TBC1D2 (TBC1 domain family member 2)
- PDLIM2 (PDZ and LIM domain 2)
- SLC6A4 (solute carrier family 6 member 4)
- ALDH3B1 (aldehyde dehydrogenase 3 family member B1)
- THBD (thrombomodulin)
- S100A10 (S100 calcium binding protein A10)
- RHOBTB2 (Rho related BTB domain containing 2)
- MAP3K6 (mitogen-activated protein kinase kinase kinase 6)
- SFTPD (surfactant protein D)
- C13orf46 (chromosome 13 open reading frame 46)
- ANXA8 (annexin A8)
- TMEM125 (transmembrane protein 125)
- BDKRB1 (bradykinin receptor B1)
- SFN (stratifin)
- LAMP3 (lysosome associated membrane protein 3)
- LAMB3 (laminin subunit beta 3)
- MRC1 (mannose receptor C-type 1)
- PIGA (phosphatidylinositol glycan anchor biosynthesis class A)
- ANKRD29 (ankyrin repeat domain 29)
- NDNF (neuron derived neurotrophic factor)
- SFTPC (surfactant protein C)
- GJB5 (gap junction protein beta 5)
- N4BP1 (NEDD4 binding protein 1)
- OLR1 (oxidized low density lipoprotein receptor 1)
- SLC39A8 (solute carrier family 39 member 8)
- SDR16C5 (short chain dehydrogenase/reductase family 16C member 5)
- INMT (indolethylamine N-methyltransferase)
- LMO7 (LIM domain 7)
- COL6A6 (collagen type VI alpha 6 chain)
- NCF2 (neutrophil cytosolic factor 2)
- CAV1 (caveolin 1)
- CBR1 (carbonyl reductase 1)
- ABCA3 (ATP binding cassette subfamily A member 3)
- SGMS2 (sphingomyelin synthase 2)
- NAPSA (napsin A aspartic peptidase)
- FCN3 (ficolin 3)
- DRAM1 (DNA damage regulated autophagy modulator 1)
- SIK1B
- C19orf33 (chromosome 19 open reading frame 33)
- SIK1 (salt inducible kinase 1)
- CYP4B1 (cytochrome P450 family 4 subfamily B member 1)
- SFTPA1 (surfactant protein A1)
- SFTA2 (surfactant associated 2)
- FMO2 (flavin containing dimethylaniline monoxygenase 2)
- AGER (advanced glycosylation end-product specific receptor)
- CAV2 (caveolin 2)
- ADRB2 (adrenoceptor beta 2)
- MSLN (mesothelin)
- CXCL16 (C-X-C motif chemokine ligand 16)
- ANXA2 (annexin A2)
- NEDD9 (neural precursor cell expressed, developmentally down-regulated 9)
- HOPX (HOP homeobox)
- RNF145 (ring finger protein 145)
- TBX4 (T-box transcription factor 4)
- EPAS1 (endothelial PAS domain protein 1)
- MARCO (macrophage receptor with collagenous structure)
- SUSD2 (sushi domain containing 2)
- GPRC5A (G protein-coupled receptor class C group 5 member A)
- NCKAP5 (NCK associated protein 5)
- HCAR2 (hydroxycarboxylic acid receptor 2)
- TBX5 (T-box transcription factor 5)
- ICAM1 (intercellular adhesion molecule 1)
- CD101 (CD101 molecule)
- PPP1R13L (protein phosphatase 1 regulatory subunit 13 like)
- PEBP4 (phosphatidylethanolamine binding protein 4)
- SCEL (sciellin)
- S100A16 (S100 calcium binding protein A16)
- STX11 (syntaxin 11)
- CXCL2 (C-X-C motif chemokine ligand 2)
- SLC22A31 (solute carrier family 22 member 31)
- SYT15 (synaptotagmin 15)
